Organism: Rattus norvegicus
Source: miEAA, KEGG mature

microRNAs (16):
rno-miR-146a-5p, rno-miR-378a-3p, rno-miR-181c-5p, rno-miR-203a-3p, rno-miR-384-5p, rno-miR-200a-3p, rno-miR-30c-1-3p, rno-miR-29b-3p, rno-miR-199a-5p, rno-miR-9a-5p, rno-miR-124-3p, rno-miR-27a-3p, rno-miR-144-3p, rno-miR-29a-3p, rno-miR-344b-1-3p, rno-miR-21-5p

microRNA set: Amoebiasis
